Organism: Mus musculus
Source: MSigDB 2026.2.Mm, BioCarta pathways

Members (18):
Akt1, Apaf1, Bad, Bax, Bcl2, Bid, Casp3, Casp6, Casp7, Casp9, Cycs, Eif2s1, Parp1, Prkca, Prkcb, Stat1, Tln1, Trp53

Gene set: BIOCARTA_CHEMICAL_PATHWAY
Apoptotic Signaling in Response to DNA Damage. The cellular activation of the caspase cascade resulting in cell death is triggered by chemical damage to DNA which stimulates a sequence resulting in the cleavage of Bid in a manner similar to the binding of so called death-receptors or directly initiates the permeability transition of the mitochondrial membrane. The permiability transition releases several factors including cytochrome c, AIF and other factors in to the cytoplasm. Cytochrome c, a key protein in electron transport, is released from mitochondria in response to apoptotic signals, and activates Apaf-1, a protease released from mitochondria. Activated Apaf-1 activates caspase-9 and the rest of the caspase cascade. The caspases are a class of cysteine proteases that includes several representatives involved in apoptosis. The caspases convey the apoptotic signal in a proteolytic cascade, with caspases cleaving and activating other caspases that then degrade other cellular targets that lead to cell death.
